GOBP_RIBONUCLEOSIDE_TRIPHOSPHATE_CATABOLIC_PROCESS
Mus musculus, MSigDB 2026.2.Mm, GO biological process

ribonucleoside triphosphate catabolic process

Exact source: GO:0009203

Members (7):
Entpd8 Entpd1 Entpd7 Entpd3 Entpd2 Entpd4 Itpa
